# eukaryotic translation initiation factor 2 complex

Organism: Canis lupus familiaris
Source: Gene Ontology annotations
Aspect: cellular component
Evidence codes: IBA biological aspect of ancestor; IEA electronic annotation

Complex of three heterogeneous polypeptide chains, that form a ternary complex with initiator methionyl-tRNA and GTP. This ternary complex binds to free 40S subunit, which subsequently binds the 5' end of mRNA.

Genes annotated directly (1):
- EIF2S3 (eukaryotic translation initiation factor 2 subunit gamma): part of, IEA

Genes annotated directly: part of, IBA; IEA (5):
- EIF2A (eukaryotic translation initiation factor 2A)
- EIF2S1 (eukaryotic translation initiation factor 2 subunit alpha)
- EIF2S2 (eukaryotic translation initiation factor 2 subunit beta)
- LOC119868749 (eukaryotic translation initiation factor 2 subunit 3, X-linked-like)
- LOC612587 (eukaryotic translation initiation factor 2 subunit 2-like)

Identifier: GO:0005850
Synonyms: eIF-2; eIF2
Parent terms: is a protein-containing complex; part of cytoplasm
